Set: nucleotide-excision repair complex
Species: Homo sapiens
Database: Harmonizome dataset COMPARTMENTS Curated Protein Localization Evidence Scores
Description: Any complex formed of proteins that act in nucleotide-excision repair. (Gene Ontology, GO_0000109)
Set type: cellular component
Association: protein-cellular component associations by integrating evidence from manual literature curation
Measurement: association by literature curation

Genes (12):
- CHRAC1 (chromatin accessibility complex subunit 1)
- CETN2 (centrin 2)
- RAD23B (RAD23 nucleotide excision repair protein B)
- POLE4 (DNA polymerase epsilon 4, accessory subunit)
- POLE2 (DNA polymerase epsilon 2, accessory subunit)
- POLE (DNA polymerase epsilon, catalytic subunit)
- XPC (XPC complex subunit, DNA damage recognition and repair factor)
- POLE3 (DNA polymerase epsilon 3, accessory subunit)
- ERCC4 (ERCC excision repair 4, endonuclease catalytic subunit)
- ERCC1 (ERCC excision repair 1, endonuclease non-catalytic subunit)
- ERCC8 (ERCC excision repair 8, CSA ubiquitin ligase complex subunit)
- POLD1 (DNA polymerase delta 1, catalytic subunit)
